limb development
Sus scrofa, Gene Ontology annotations

The process whose specific outcome is the progression of a limb over time, from its formation to the mature structure. A limb is an appendage of an animal used for locomotion or grasping. Examples include legs, arms or some types of fin.

Identifier: GO:0060173
Synonyms: paired limb/fin development
Parent terms: is a appendage development
Child terms with annotated genes: limb morphogenesis (30); nail development (2); deltoid tuberosity development (1); limb epidermis development (1)
Aspect: biological process
Evidence codes: IEA electronic annotation

Genes annotated directly: involved in, IEA (19):
NPR2, MAP3K20, LRP4, KREMEN1, CHD7, KREMEN2, RSPO2, VPS54, TAF10, COMP, RARG, WNT3, FERMT2, RSPO4, INTU, WNT7A, GREM1, GLI3, PRICKLE1

Further genes annotated to more specific terms (24):
- CACNA1C (calcium voltage-gated channel subunit alpha1 C)
- CTNNB1 (catenin beta 1)
- ECE1 (endothelin converting enzyme 1)
- IQCE (IQ motif containing E)
- KDF1 (keratinocyte differentiation factor 1)
- MSX1 (msh homeobox 1)
- NFIA (nuclear factor I A)
- NIPBL (NIPBL cohesin loading factor)
- OSR1 (odd-skipped related transcription factor 1)
- PITX2 (paired like homeodomain 2)
- PLXNA2 (plexin A2)
- SALL1 (spalt like transcription factor 1)
- SALL3 (spalt like transcription factor 3)
- SEMA3C (semaphorin 3C)
- SHH (sonic hedgehog signaling molecule)
- SMAD4 (SMAD family member 4)
- SOX9 (SRY-box transcription factor 9)
- SP9 (Sp9 transcription factor)
- TBX4 (T-box transcription factor 4)
- TBX5 (T-box transcription factor 5)
- TFAP2B (transcription factor AP-2 beta)
- TMEM107 (transmembrane protein 107)
- TWIST1 (twist family bHLH transcription factor 1)
- ZNF219 (zinc finger protein 219)
